immune dysregulation-inflammatory bowel disease-arthritis-recurrent infections-lymphopenia syndrome
Homo sapiens, GenCC gene-disease validity submissions

Identifier: MONDO:0033968

Genes (1):
- RIPK1 (receptor interacting serine/threonine kinase 1): supportive (autosomal recessive, Orphanet) PMID:30026316
